Organism: Mus musculus
Source: miEAA, miRWalk GO mature

microRNAs (42):
- mmu-let-7b-5p
- mmu-miR-124-3p
- mmu-miR-125b-5p
- mmu-miR-133a-3p
- mmu-miR-136-5p
- mmu-miR-149-5p
- mmu-miR-155-5p
- mmu-miR-15a-5p
- mmu-miR-17-5p
- mmu-miR-181a-5p
- mmu-miR-190a-5p
- mmu-miR-199b-3p
- mmu-miR-19b-3p
- mmu-miR-1a-3p
- mmu-miR-200a-3p
- mmu-miR-200b-3p
- mmu-miR-200c-3p
- mmu-miR-219a-5p
- mmu-miR-221-3p
- mmu-miR-222-3p
- mmu-miR-223-3p
- mmu-miR-24-3p
- mmu-miR-26a-5p
- mmu-miR-297a-5p
- mmu-miR-301b-3p
- mmu-miR-30a-5p
- mmu-miR-30e-5p
- mmu-miR-324-3p
- mmu-miR-340-5p
- mmu-miR-34b-5p
- mmu-miR-362-5p
- mmu-miR-375-3p
- mmu-miR-425-5p
- mmu-miR-429-3p
- mmu-miR-449a-5p
- mmu-miR-494-3p
- mmu-miR-541-5p
- mmu-miR-758-3p
- mmu-miR-7b-5p
- mmu-miR-9-5p
- mmu-miR-92a-3p
- mmu-miR-96-5p

microRNA set: GO0004713 protein tyrosine kinase activity
